Gene set: PMC4766460 F2
Species: Homo sapiens
Database: Enrichr library PFOCR Pathways 2023
Study: PMC4766460
Set type: genes read from a pathway figure of a published paper
Resource: https://pfocr.wikipathways.org/

Genes (11):
AMHR2, DKK1, DMRT1, FGF9, PTGDR, RSPO1, SF1, SOX3, SOX8, SOX9, SRY
